Gene set: negative regulation of Notch signaling pathway (GO:0045746)
Species: Caenorhabditis elegans
Database: WormEnrichr library Coexpression Predicted GO Biological Process 2018
Set type: genes predicted for the term from their co-expression with genes already linked to it

Genes (155):
drp-1, cdl-1, ani-1, pat-3, spt-5, tlk-1, dscc-1, ced-4, hcf-1, apr-1, syf-1, ergo-1, sun-1, zen-4, amx-1, mcm-7, cfp-1, gip-1, gon-4, paa-1, F13H10.3, rpa-1, pos-1, usp28, coh-1,
trr-1, mes-1, nfi-1, pcn-1, lmn-1, smc-4, rap-1, tlf-1, ubq-1, noca-1, efl-1, tba-1, top-2, ubr-5, kle-2, sup-17, panl-3, syf-3, lrr-1, sur-2, flh-1, crml-1, xpo-1, npp-8, tra-2,
tbg-1, meg-4, mett-10, sin-3, aph-1, let-711, ulp-2, unc-40, lin-13, puf-6, tim-1, cyb-2.2, meg-2, spn-4, plk-1, ptp-2, isw-1, cpna-3, let-92, T16G12.6, ZK524.4, cdc-25.2, mcm-4, lag-1, act-2,
math-33, spt-16, capg-1, npp-22, npp-5, npp-3, fsn-1, tbp-1, nasp-2, capg-2, slc-17.2, fzy-1, edc-3, pole-1, dsh-2, srgp-1, bath-42, dpy-28, vab-1, patr-1, mtm-3, glp-1, him-1, ifet-1, imp-1,
wdr-5.1, fbxl-2, lin-36, ddx-17, swsn-2.2, set-2, meg-1, lex-1, usip-1, lin-53, ribo-1, hira-1, hmp-2, rme-6, tftc-3, mex-6, cid-1, pak-2, zyg-12, vps-39, cam-1, cdk-1, depd-5, tsp-12, gld-3,
rnr-1, mex-5, npp-21, icp-1, sftb-1, apc-1, imb-2, prp-8, zipt-2.4, stt-3, air-1, pgap-1, emb-5, mep-1, hcp-6, cdc-25.1, hsr-9, panl-2, him-17, mes-4, spd-2, cdh-4, vrk-1, pold-1, gon-14,
lin-35, zif-1, rgr-1, pig-1, npp-10
